Organism: Mus musculus
Source: Alliance of Genome Resources disease annotations
Evidence codes: IEA electronic annotation

Associated genes (1):
- Spr: implicated via orthology, IEA based on SPR (Hsa)

Disease: sepiapterin reductase deficiency
A dystonia characterized by sustained muscle contractions with diurnal fluctuations, axial hypotonia, oculogyric crises, delays in motor and cognitive development and severe dopamine and serotonin deficiencies that has material basis in mutation in the SPR gene on chromosome 2p resulting in sepiapterin reductase deficiency.
Identifier: DOID:0111168
Synonyms: dopa-responsive dystonia due to sepiapterin reductase deficiency; DRD due to SRD; SPR deficiency; SRD
Parent terms: is a autosomal dominant disease; is a autosomal recessive disease; is a dystonia; is a inherited metabolic disorder; is a Psychomotor Disorders
